Compound: OMDM-2
Species: Homo sapiens
Database: Probes & Drugs

Targets (12):
- CYP1A2 (cytochrome P450 family 1 subfamily A member 2): biochemical pActivity 4.6
- CYP2C19 (cytochrome P450 family 2 subfamily C member 19): biochemical pActivity 4.5
- CYP2D6 (cytochrome P450 family 2 subfamily D member 6 (gene/pseudogene)): biochemical pActivity 6.9
- CYP3A4 (cytochrome P450 family 3 subfamily A member 4): biochemical pActivity 5.0
- FAAH (fatty acid amide hydrolase): biochemical pActivity 4.63; cellular pActivity 4.63
- KMT2A (lysine methyltransferase 2A): biochemical pActivity 4.45
- LEF: biochemical pActivity 4.8
- MAPT (microtubule associated protein tau): biochemical pActivity 4.65
- MEN1 (menin 1): biochemical pActivity 4.45
- RECQL (RecQ like helicase): biochemical pActivity 5.15
- RORC (RAR related orphan receptor C): biochemical pActivity 4.45
- TP53 (tumor protein p53): biochemical pActivity 4.5
